microRNA set: positive regulation of t-circle formation (GO:1904431)
Species: Homo sapiens
Database: miEAA, GO Annotations indirect mature

microRNAs (129):
hsa-let-7b-5p, hsa-miR-106a-5p, hsa-miR-1207-3p, hsa-miR-1227-3p, hsa-miR-1237-5p, hsa-miR-1247-3p, hsa-miR-1266-3p, hsa-miR-1271-3p, hsa-miR-1275, hsa-miR-1291, hsa-miR-1343-3p, hsa-miR-137-3p, hsa-miR-140-3p, hsa-miR-141-5p, hsa-miR-152-5p, hsa-miR-188-3p, hsa-miR-196a-3p, hsa-miR-1976, hsa-miR-221-5p, hsa-miR-2276-5p, hsa-miR-25-3p, hsa-miR-25-5p, hsa-miR-296-3p, hsa-miR-299-5p, hsa-miR-29b-2-5p,
hsa-miR-3074-5p, hsa-miR-3124-3p, hsa-miR-3135a, hsa-miR-3163, hsa-miR-3190-5p, hsa-miR-32-5p, hsa-miR-328-3p, hsa-miR-340-5p, hsa-miR-3606-5p, hsa-miR-363-3p, hsa-miR-367-3p, hsa-miR-371a-5p, hsa-miR-371b-5p, hsa-miR-372-5p, hsa-miR-373-5p, hsa-miR-377-5p, hsa-miR-3918, hsa-miR-3926, hsa-miR-4252, hsa-miR-4260, hsa-miR-4268, hsa-miR-4432, hsa-miR-4433a-3p, hsa-miR-4436b-5p, hsa-miR-4448,
hsa-miR-4488, hsa-miR-450a-2-3p, hsa-miR-451b, hsa-miR-4537, hsa-miR-455-3p, hsa-miR-4649-3p, hsa-miR-4665-5p, hsa-miR-4691-5p, hsa-miR-4696, hsa-miR-4697-5p, hsa-miR-4704-3p, hsa-miR-4768-3p, hsa-miR-5002-3p, hsa-miR-5008-3p, hsa-miR-5008-5p, hsa-miR-508-5p, hsa-miR-513a-5p, hsa-miR-5186, hsa-miR-532-3p, hsa-miR-544b, hsa-miR-548a-3p, hsa-miR-548ac, hsa-miR-548ar-3p, hsa-miR-548az-3p, hsa-miR-548bb-3p,
hsa-miR-548d-3p, hsa-miR-548e-3p, hsa-miR-548f-3p, hsa-miR-548h-3p, hsa-miR-548s, hsa-miR-548z, hsa-miR-550a-3-5p, hsa-miR-550a-5p, hsa-miR-550b-2-5p, hsa-miR-551b-5p, hsa-miR-5572, hsa-miR-5582-3p, hsa-miR-5589-3p, hsa-miR-6070, hsa-miR-6072, hsa-miR-6086, hsa-miR-6089, hsa-miR-616-5p, hsa-miR-642a-5p, hsa-miR-6499-3p, hsa-miR-6501-3p, hsa-miR-6509-3p, hsa-miR-6512-3p, hsa-miR-6516-5p, hsa-miR-658,
hsa-miR-659-3p, hsa-miR-6720-5p, hsa-miR-6734-3p, hsa-miR-6737-3p, hsa-miR-6749-3p, hsa-miR-6751-5p, hsa-miR-6772-3p, hsa-miR-6775-3p, hsa-miR-6783-3p, hsa-miR-6792-3p, hsa-miR-6803-5p, hsa-miR-6845-3p, hsa-miR-6846-5p, hsa-miR-6848-5p, hsa-miR-6849-3p, hsa-miR-6851-3p, hsa-miR-6889-3p, hsa-miR-6891-3p, hsa-miR-6892-3p, hsa-miR-7109-3p, hsa-miR-7109-5p, hsa-miR-7110-3p, hsa-miR-7152-5p, hsa-miR-7157-3p, hsa-miR-744-5p,
hsa-miR-766-3p, hsa-miR-8073, hsa-miR-92a-3p, hsa-miR-92b-3p
